Organism: Homo sapiens
Source: Enrichr library Rare Diseases AutoRIF ARCHS4 Predictions
Set type: genes associated with a disease
Resource: https://amp.pharm.mssm.edu/geneshot/

Genes (200):
PHLDB1, FTO, PKHD1, SLC12A3, PBLD, MST1L, WDFY3, ABAT, INTU, MCF2L2, GPRC5B, ZSCAN30, MTSS2, SECISBP2L, CFLAR, NFAT5, EPB41L1, SLC34A1, PLXNB1, TPPP, INPP5J, ATP1A1, CLMN, WTIP, AQP1,
RP5-1187M17.10, NFASC, TTC7B, UMOD, PEX5L, BHMT, RAP1GAP, TP53INP2, KL, MCF2L, KAZN, ZC3H11D, ZNF471, HIPK2, TINAG, CDH16, CLCNKB, B4GALNT2, TMEM213, UNC80, CLN5, CDKL5, KCNJ1, MORC4, KIF5A,
GABBR1, GAS7, KYNU, NOPCHAP1, ARHGEF11, SRCIN1, ODF2L, CFAP54, MS4A2, FGF1, WDR72, ATP1B1, KIAA1328, ATP9A, RPS6KA5, UGT1A9, SOD2, SLC22A17, SLC22A12, SPTLC3, MYO5A, SLC4A4, FAM241A, FAM228B, GATM,
TOM1L2, ATP9B, CCDC144A, GPR37L1, AAK1, FSIP2, SLC13A3, SLC9A3, SULT1B1, MIPOL1, SLC3A1, LGI3, MYORG, SLC12A1, MYRF, ACOT11, CLDN8, RERE, ATP1B2, SYT11, KPNA5, ABR, ADAMTSL3, EPB41L3, RASEF,
CYS1, NPHS2, CLCN5, CCDC122, HTN1, ASTN2, DAAM2, CYSLTR1, ZNF264, MAVS, PAQR6, MTCL2, CFAP69, CUBN, AGAP1, SLC25A23, ABCA2, ATP10B, SLC1A2, CCDC125, PTH1R, TTLL7, P2RX7, KCNJ16, TRIM56,
GNAO1, TMEM72, AIF1L, PEX26, PTGER3, MPV17L, MIOX, WDPCP, RPAP2, SORT1, NDRG2, ARHGEF12, ALDH6A1, SCD5, PLEKHB1, SFT2D2, HECTD4, SFXN5, ARNT2, RBM47, CYP3A5, AQP2, SLC35E3, BLOC1S6, SLC22A8,
PAX2, DPP8, FMNL2, NAT8, ATXN3, ZNF445, ASB3, RANBP3L, HDC, ASPA, CYB5R5, MTURN, SLC17A1, MICAL3, SLC5A12, CLIP2, EPPIN, REL, COBLL1, PCK1, SLC22A2, CTNND2, B3GAT1, TMEM45A, GSTM2,
TMEM212, RAPGEF5, CAMK2N1, SLC22A6, SPTBN1, BKGD, PLEKHH1, EGF, FAM168A, AQP4, HSD11B2, TMX4, HLA-DQA1, SLC60A1, SEPTIN4, SHISA9, PAX8, FRK, CDK18, VN1R110P, CLCNKA, ARHGAP21, SLC13A1, THRA, CHST12

Gene set: SeSAME syndrome
